GO term: IRE1-mediated unfolded protein response
Species: Aspergillus nidulans FGSC A4
Database: Gene Ontology annotations
Description: The series of molecular signals mediated by the endoplasmic reticulum stress sensor IRE1 (Inositol-requiring transmembrane kinase/endonuclease). Begins with activation of IRE1 in response to endoplasmic reticulum (ER) stress, and ends with regulation of a downstream cellular process, e.g. transcription. One target of activated IRE1 is the transcription factor HAC1 in yeast, or XBP1 in mammals; IRE1 cleaves an intron of a mRNA coding for HAC1/XBP1 to generate an activated HAC1/XBP1 transcription factor, which controls the up regulation of UPR-related genes. At least in mammals, IRE1 can also signal through additional intracellular pathways including JNK and NF-kappaB.
Identifier: GO:0036498
Synonyms: endoplasmic reticulum unfolded protein response; IRE1 signaling; IRE1 branch of UPR; UPR signaling by IRE1 stress sensor
Parent terms: is a endoplasmic reticulum unfolded protein response
Aspect: biological process
Evidence codes: IBA biological aspect of ancestor

Genes annotated directly (1):
- ireA (bifunctional endoribonuclease/protein kinase IRE1): involved in, IBA
